# AXL

Organism: Homo sapiens
Source: Harmonizome dataset Kinase Library Tyrosine Kinome Atlas
Set type: kinase
Association: substrate-kinase associations from high-thorughput and low-thoroughput phosphoproteomics data
Measurement: protein expression by mass spectrometry

AXL receptor tyrosine kinase. The protein encoded by this gene is a member of the Tyro3-Axl-Mer (TAM) receptor tyrosine kinase subfamily. The encoded protein possesses an extracellular domain which is composed of two immunoglobulin-like motifs at the N-terminal, followed by two fibronectin type-III motifs. It transduces signals from the extracellular matrix into the cytoplasm by binding to the vitamin K-dependent protein growth arrest-specific 6 (Gas6). This gene may be involved in several cellular functions including growth, migration, aggregation and anti-inflammation in multiple cell types. Alternative splicing results in multiple transcript variants of this gene. [provided by RefSeq, Jul 2013] (NCBI Entrez Gene Database, 558)

Genes (100):
KMT5A KLC3 SH2D3C UNG RALGPS2 STING1 CNOT9 GTF2E1 ARRDC3 WWP2 FCHO1 CMKLR1 SLC39A3 MUC16 FKBP6 INVS PWP2 DCAF13 FHIT RIPOR3 LSM14B SIPA1L1 CNBD2 TAMALIN PSME3IP1
GH1 PRPS2 CKS1B SRCIN1 NAXE FPR2 PRPS1 RASGRP4 FKBP5 RPS10-NUDT3 RPS10 PTPRB MX2 POP4 UMPS UBASH3A TBL3 RFTN1 MPZ MND1 CLMP DOK3 PABPC3 PEBP1 SLC6A8
KIR3DL2 COG3 KTN1 PADI2 GH2 TRIM25 CEACAM3 GNL1 GCHFR ARHGEF16 GREB1 KAT2A IFITM2 CAPN2 STYK1 HCST FAM168A NR1H4 PLPPR4 JUN RPL8 FAF2 PHLDB3 KAT2B KAZN
GATAD2B NFAT5 PHKB LOC102725035 LILRB2 TWF1 RGS10 ANXA6 NIPA2 CD300LB RIOK1 MKNK1 ZNF512 DVL1 FHOD1 STARD13 UBE2E1 UBE2E2 UBE2E3 ZCCHC3 BTBD7 KCNN1 ITSN1 RGS14 PPP1R14B
